Organism: Macaca mulatta
Source: Gene Ontology annotations
Aspect: cellular component
Evidence codes: IBA biological aspect of ancestor; IEA electronic annotation

Genes annotated directly (5):
- FAS (Fas cell surface death receptor): part of, IEA; IBA
- CASP10 (caspase 10): part of, IBA; IEA
- CASP8 (caspase 8): part of, IEA
- FADD (Fas associated via death domain): part of, IBA; IEA
- STAMBPL1 (STAM binding protein like 1): part of, IEA

GO term: CD95 death-inducing signaling complex
A protein complex formed upon binding of Fas/CD95/APO-1 to its ligand. The complex includes FADD/Mort1, procaspase-8/10 and c-FLIP in addition to the ligand-bound receptor.
Identifier: GO:0031265
Synonyms: CD95 death-inducing signalling complex; CD95 DISC; Fas death-inducing signaling complex
Parent terms: is a death-inducing signaling complex
